CENP-A containing chromatin assembly
Xenopus laevis, Gene Ontology annotations

The formation of chromatin containing the histone H3 variant CENP-A to form centromeric chromatin. This specialised chromatin occurs at centromeric region in point centromeres, and the central core in modular centromeres.

Identifier: GO:0034080
Synonyms: CENP-A containing nucleosome assembly at centromere; centromere-specific histone exchange; centromeric DNA replication-independent nucleosome assembly; DNA replication-independent nucleosome assembly at centromere
Parent terms: is a chromatin organization; part of kinetochore assembly
Aspect: biological process
Evidence codes: IEA electronic annotation

Genes annotated directly (3):
- cenpn.S (centromere protein N S homeolog): acts upstream of or within, IEA
- cenpp.L (centromere protein P L homeolog): acts upstream of or within, IEA
- cenpn.L (centromere protein N L homeolog): acts upstream of or within, IEA
